Gene set: PE(20:5(5Z,8Z,11Z,14Z,17Z)/20:4(8Z,11Z,14Z,17Z))
Species: Homo sapiens
Database: Harmonizome dataset HMDB Metabolites of Enzymes
Link: http://www.hmdb.ca/metabolites/HMDB09466
Set type: metabolite
Association: protein-metabolite associations by manual literature curation
Measurement: association by literature curation

Genes (42):
ATP11A, SELENOI, ATP8B4, PLD4, PLA2G6, PISD, ATP10D, PLA2G2F, PLA2G2E, ATP10B, ATP8B3, PLA2G10, ATP9A, PEBP4, PLA2G5, PLSCR3, PLA2G1B, ATP8B1, PLSCR5, PLD3, PLD2, PLSCR1, PLSCR2, PLA2G4A, PEBP1,
ATP11B, ATP10A, ATP8B2, PLA2G12B, PLA2G2D, ATP11C, ATP8A1, ATP8A2, PLTP, ABHD4, PEMT, CEPT1, PLD1, PLA2G3, PLA2G4B, NAPEPLD, PLSCR4
